# TG(18:0/20:3n6/22:6(4Z,7Z,10Z,13Z,16Z,19Z))

Organism: Homo sapiens
Source: Harmonizome dataset HMDB Metabolites of Enzymes
Set type: metabolite
Association: protein-metabolite associations by manual literature curation
Measurement: association by literature curation

Genes (34):
APOA1, APOA4, APOA5, APOB, APOC3, APOE, CD36, CEL, CES1, CETP, CPT1A, CPT1B, CPT2, DGAT1, DGAT2, LIPA, LIPC, LIPE, LIPF, LIPG, LPL, MGLL, MOGAT1, MOGAT2, MOGAT3,
MTTP, P4HB, PLB1, PNLIP, PNLIPRP1, PNLIPRP2, PNPLA3, PNPLA4, SLC27A1

Link: http://www.hmdb.ca/metabolites/HMDB45179
